Organism: Xenopus laevis
Source: Alliance of Genome Resources disease annotations
Evidence codes: IEA electronic annotation

Associated genes (2):
- rgs9.S (regulator of G-protein signaling 9 S homeolog): implicated via orthology, IEA based on RGS9 (Hsa)
- rgs11.L (regulator of G-protein signaling 11 L homeolog): implicated via orthology, IEA based on RGS9 (Hsa)

Disease: bradyopsia 1
A braydopsia that has material basis in homozygous or compound heterozygous mutation in the RGS9 gene on chromosome 17q24.
Identifier: DOID:0070363
Synonyms: PERRS1; prolonged electroretinal response suppression 1; RGS9-RELATED CONDITION; RGS9-RELATED DISORDERS
Parent terms: is a bradyopsia
